Pathway: Calvin-Benson Cycle
Species: Homo sapiens
Database: PathWhiz, Enrichment Map gene sets
Identifier: PW012957

Genes (12):
At1g32060, At1g63290, At3g55800, CFBP1, FBA1, GAPA1, PGK1, rbcL, RBCS-1A, RPI1, TIM, TKL-1
